# structural constituent of egg coat (GO:0035804)

Organism: Homo sapiens
Source: miEAA, GO Annotations indirect mature

microRNAs (1):
- hsa-miR-7-5p
